medium-chain fatty-acyl-CoA metabolic process
Homo sapiens, miEAA, miRPathDB GO Biological process mature

microRNAs (1):
hsa-miR-18a-3p
